Organism: Sus scrofa
Source: Gene Ontology annotations
Aspect: biological process
Evidence codes: IBA biological aspect of ancestor; IEA electronic annotation; ISS sequence or structural similarity

Genes annotated directly (3):
- ARF6 (ADP ribosylation factor 6): involved in, ISS; IBA; IEA
- LOC100522401 (WASH complex subunit 2A): involved in, IBA
- RCSD1 (RCSD domain containing 1): involved in, IBA

Genes annotated directly: involved in, IEA (4):
- CDC50A (cell division cycle 50 P4-ATPase accessory subunit A)
- MICALL1 (MICAL like 1)
- TOLLIP (toll interacting protein)
- VPS35 (VPS35 retromer complex component)

Further genes annotated to more specific terms (2):
NRP1, RAB5A

GO term: protein localization to endosome
A process in which a protein is transported to, or maintained in, a location within an endosome.
Identifier: GO:0036010
Synonyms: protein localisation in endosome; protein localization in endosome
Parent terms: is a protein localization to organelle
Child terms with annotated genes: protein localization to early endosome (2)
